# C1orf35

Organism: Homo sapiens
Source: Harmonizome dataset Pathway Commons Protein-Protein Interactions
Set type: interacting protein
Association: protein-protein associations from low-throughput or high-throughput protein-protein interaction data
Measurement: association by data aggregation

chromosome 1 open reading frame 35.  (NCBI Entrez Gene Database, 79169)

Genes (410):
TMED10, PABPC4, GATAD2A, ESS2, BET1, WDR77, CSTA, FIS1, CWC22, DCAF1, SRRM2, HNRNPA1, AMMECR1L, DNAJC8, SAP18, MKI67, VRK1, EIF2B4, RBBP6, NEFM, TTLL7, TARBP2, RAE1, BCL7C, LUC7L,
NAF1, PDAP1, KCMF1, KLF3, CLIP4, KANK1, DNAJA2, CHAF1A, NUMA1, CLASRP, IER3IP1, AP3D1, LSM14A, DKC1, LSM2, PIP4K2B, ALYREF, PLS3, RBFA, C8orf33, TAF15, SRSF9, NOPCHAP1, SPACA9, RBM39,
TFCP2, DUX3, ARCN1, CDC23, XPO5, MED8, SPC24, SRSF5, ZNF768, CTPS1, LUC7L2, SERTAD1, EIF1AY, ASH2L, TMEM252, DDB1, SMARCB1, EPB41L1, NCOR1, S100A7, SF3B5, PRKRA, TARDBP, IPO5, U2AF1,
SCOC, SNRPD1, CUL3, MYH10, DGCR8, SEC24B, PPARG, RPRD1A, MARCKS, NOP2, SNRPA, SEC16A, DDX46, HSP90AA1, VAT1, SRRM1, PRR15, SERPINE1, PIP4K2A, PSMD4, AP3S1, EHHADH, FGF12, SNRNP35, PPP2R3B,
TNRC6C, MSANTD4, ALMS1, CLNS1A, LUC7L3, NACA, TP53BP2, DPY30, ELOF1, MARK2, RPS7, DDX39B, LYAR, SPRR4, HEY1, ENY2, TBC1D22B, AP3M1, CUL2, UPF1, PTPN13, CNOT12, MAP2, RAB1A, SLAIN2,
ADARB1, PDCD6, YIPF1, PRPF19, MLLT3, MSX1, SRP19, CCDC59, PRMT1, DAZAP1, RCBTB1, TUBA1A, PPIG, HYCC2, MAZ, GFAP, SRPK3, RPS15, SRSF7, TERF1, SNRPB, YWHAG, EPB41L4A, TERF2, RNPC3,
ZMAT5, YWHAQ, DHX15, GID8, MAPKAPK3, PRP4K, PARD3, VANGL1, DENND6B, DVL1, CDC42, SNRNP70, NR4A1, GTSE1, CALU, COL1A1, CDK2, DYNC1I1, U2AF2, CTSD, UBD, DYNLL2, FIP1L1, ARL8B, POLB,
TNPO2, NUP155, AURKA, UBC, NEDD8, FLYWCH1, PCLO, DDX39A, TP53, NOP16, CWC27, NOL7, CTTN, HRAS, CAD, THRAP3, HOXC8, YWHAH, PIN4, TIA1, MED30, BCLAF1, AP3B1, YWHAB, LRCH2,
SUPT16H, TMPO, WDR41, DDX50, HOXC9, MYL6, SART3, COX5B, DES, ZRANB2, SPANXN4, RBFOX2, EPB41L2, EIF4A3, SERPINB3, S100A14, RABEPK, SACK1D, SRPK1, RASSF10, RAN, CCDC85C, RPS28, DIDO1, NUDT21,
RPL29, RPL22, PRICKLE3, RPL23A, GDI2, DROSHA, SRSF2, G3BP1, CELF2, RAC3, GLIPR2, CAMSAP3, KLF16, GCN1, CPSF6, DDX55, TIMM44, DRAP1, RPS11, PCBP1, PPP1CA, GIPC1, GNL3L, RPL38, DNAJC9,
THOC2, SETD1A, SRSF8, ZC3H18, SRI, PRPF31, MYL12A, PIP4K2C, SKA3, CSNK2B, SMR3B, SPRR2E, DYNLL1, ANXA1, ASXL1, SCML1, DEXI, EBAG9, LENG1, IPPK, SNX3, ANAPC10, MCM7, SSRP1, HNRNPH2,
PLA2G12A, FOS, MAPKAPK5, SON, GSTP1, DVL2, CCNB3, BCAS2, RAB10, HMGB2, YTHDC1, RPS14, DDX21, PPP1R13B, MZT2B, RNPS1, UBE2S, MSL3, ATAD3A, CYREN, NOC2L, HMGN3, CNOT8, HSPA12A, HOXA9,
RPS27, RABAC1, THAP1, CSNK2A2, GPATCH8, HNRNPM, HOXB9, SRPK2, RPL11, TRIM44, CPVL, RANBP9, YWHAE, HNRNPCL1, CLASP1, AZGP1, COA5, TOPBP1, TJP2, LDHB, TUBB, TMA7, TF, TRIM33, HMGB1,
SUMO1, RPS19BP1, OTUD6B, CFL1, SRSF6, RER1, SDCBP2, DVL3, PPIL1, SMARCA5, PABPC1, XPO1, HMMR, USP9X, CADM1, NCBP3, IFRD2, KANSL2, PTBP3, POLR2A, ZNF239, ABL1, H1-3, ANAPC15, UPF2,
RAB23, NRF1, ZNF622, TNPO1, KDM4D, MAP7D2, CSE1L, GOLGA2, APP, PDCD7, GARIN6, SNAP29, TUBA1C, CEP70, ACTR1A, MAGOH, DOCK7, RBBP4, NUP50, CCDC28A, EPB41L3, RAB8B, WDR48, RPS4X, RPL39L,
CCNG1, HNRNPC, PRICKLE1, SNRPE, RAD51AP1, HIKESHI, EIF2B2, SSBP1, BACH1, ANXA2, INTS3, RPS10, GGCT, YKT6, RPL35A, WDR5, TRIP11, ACIN1, PNN, CSNK2A1, SNRPC, PRC1, TXN, RPL30, PRMT5,
GCC1, ARL1, ASF1A, CEP55, WDR26, RBM8A, SEPTIN9, TAF2, VCY, RASSF7

Link: http://www.ncbi.nlm.nih.gov/gene/79169
